Disease: hereditary systemic amyloidosis 2
Species: Rattus norvegicus
Database: Rat Genome Database disease ontology annotations
Description: An amyloidosis that is characterized by the abnormal deposition of amyloid proteins that is located in the visceral organs, primarily the kidneys.
Identifier: DOID:0050636
Synonyms: AMYLD2; amyloidosis 8; amyloidosis VIII; familial renal amyloidosis; familial visceral amyloidosis; FAMILIAL VISCERAL AMYLOIDOSIS, OSTERTAG TYPE
Parent terms: is a autosomal dominant disease; is a Familial Amyloidosis
Evidence codes: ISO sequence orthology

Genes annotated directly (3):
- Fga (fibrinogen alpha chain): ISO from CTD; ISO from OMIM; ISO from ClinVar PMID:16651864
- Apoa1 (apolipoprotein A1): ISO from ClinVar PMID:25741868
- Lyz2 (lysozyme 2): ISO from ClinVar PMID:12360495
